Organism: Homo sapiens
Source: Harmonizome dataset PFOCR Pathway Figure Associations 2023
Set type: pathway

Genes (9):
- CASP9 (caspase 9)
- CASP3 (caspase 3)
- MTOR (mechanistic target of rapamycin kinase)
- DIABLO (diablo IAP-binding mitochondrial protein)
- PTEN (phosphatase and tensin homolog)
- APAF1 (apoptotic peptidase activating factor 1)
- CASP8 (caspase 8)
- BRAF (B-Raf proto-oncogene, serine/threonine kinase)
- MDM2 (MDM2 proto-oncogene)

Gene list: PMC3109102__F1
Basic intracellular molecular pathways regulating MN survival during development (Pathway Figure Optical Character Recognition, )
Study: PMC3109102
Link: https://pfocr.wikipathways.org/figures/PMC3109102__F1.html
